Organism: Mus musculus
Source: Gene Ontology annotations
Aspect: biological process
Evidence codes: IBA biological aspect of ancestor; IDA direct assay; IEA electronic annotation; IMP mutant phenotype; ISO sequence orthology; ISS sequence or structural similarity

Genes annotated directly (17):
- Mfn2 (mitofusin 2): involved in, ISO
- Slc8a3 (solute carrier family 8 (sodium/calcium exchanger), member 3): involved in, IMP PMID:24101730
- Micu3: involved in, IBA
- Letm1 (leucine zipper-EF-hand containing transmembrane protein 1): involved in, IDA PMID:27669901; IEA; ISO
- Micu2: involved in, IBA; IEA; ISO
- Maip1 (matrix AAA peptidase interacting protein 1): involved in, ISS; IEA; ISO
- Slc8b1 (solute carrier family 8 (sodium/lithium/calcium exchanger), member B1): involved in, IDA PMID:20018762; IMP PMID:28445457; IEA; ISO
- Smdt1 (single-pass membrane protein with aspartate rich tail 1): involved in, IEA; ISS; IBA; ISO
- Mcu: involved in, IEA; IBA; ISO
- Anxa6 (annexin A6): involved in, IMP PMID:23341998; IBA
- 1600014C10Rik (RIKEN cDNA 1600014C10 gene): involved in, IEA; ISO
- Mcub: involved in, IMP PMID:23900286; IEA; IBA
- Afg3l2 (AFG3-like AAA ATPase 2): involved in, ISS; IEA; ISO
- Micu1: involved in, ISS; IBA; IEA; ISO
- Pdzd8 (PDZ domain containing 8): involved in, IDA PMID:29097544; IEA; IBA; ISO
- Immt (inner membrane protein, mitochondrial): acts upstream of or within, IMP (occurs in neuron) PMID:20880836
- Disc1 (disrupted in schizophrenia 1): acts upstream of or within, IMP (occurs in neuron) PMID:20880836

Further genes annotated to more specific terms (12):
- Nol3 (nucleolar protein 3 (apoptosis repressor with CARD domain))
- Atp2a1 (ATPase, Ca++ transporting, cardiac muscle, fast twitch 1)
- Grin2a (glutamate receptor, ionotropic, NMDA2A (epsilon 1))
- Slc25a23 (solute carrier family 25 (mitochondrial carrier; phosphate carrier), member 23)
- Mcur1
- Tgm2 (transglutaminase 2, C polypeptide)
- Slc25a27 (solute carrier family 25, member 27)
- Grin1 (glutamate receptor, ionotropic, NMDA1 (zeta 1))
- Fate1 (fetal and adult testis expressed 1)
- Prkce (protein kinase C, epsilon)
- Rap1gds1 (RAP1, GTP-GDP dissociation stimulator 1)
- Bnip3 (BCL2/adenovirus E1B interacting protein 3)

GO term: mitochondrial calcium ion homeostasis
Any process involved in the maintenance of an internal steady state of calcium ions within the cytoplasm of a cell or between mitochondria and their surroundings.
Identifier: GO:0051560
Synonyms: calcium ion homeostasis in mitochondria; calcium ion homeostasis in mitochondrion; mitochondrial calcium ion concentration regulation; regulation of calcium ion concentration in mitochondria; regulation of calcium ion concentration in mitochondrion; regulation of mitochondrial calcium ion concentration
Parent terms: is a intracellular calcium ion homeostasis
Child terms with annotated genes: positive regulation of mitochondrial calcium ion concentration (11); negative regulation of mitochondrial calcium ion concentration (6)
